DESLORATADINE
Homo sapiens, Probes & Drugs

Targets (42):
- CHRM3 (cholinergic receptor muscarinic 3): biochemical pActivity 6.11; cellular pActivity 6.61
- ADRA2C (adrenoceptor alpha 2C): biochemical pActivity 4.75
- HTR2A (5-hydroxytryptamine receptor 2A): biochemical pActivity 7.4; cellular pActivity 7.48
- SLC6A2 (solute carrier family 6 member 2): biochemical pActivity 5.42; cellular pActivity 5.96
- OPRK1 (opioid receptor kappa 1): biochemical pActivity 4.82
- HTR2B (5-hydroxytryptamine receptor 2B): biochemical pActivity 7.49; cellular pActivity 7.37
- LMNA (lamin A/C): biochemical pActivity 5.22
- ABCB1 (ATP binding cassette subfamily B member 1): cellular pActivity 4.37
- HTR1A (5-hydroxytryptamine receptor 1A): biochemical pActivity 4.96; cellular pActivity 4.64
- TBXA2R (thromboxane A2 receptor): cellular pActivity 4.78
- MC3R (melanocortin 3 receptor): biochemical pActivity 4.64
- SLC6A3 (solute carrier family 6 member 3): biochemical pActivity 5.46; cellular pActivity 5.46
- DRD1 (dopamine receptor D1): biochemical pActivity 5.46
- CHRM2 (cholinergic receptor muscarinic 2): biochemical pActivity 7.28; cellular pActivity 6.97
- ADRA1B (adrenoceptor alpha 1B): biochemical pActivity 5.57
- HTR6 (5-hydroxytryptamine receptor 6): cellular pActivity 5.83
- SLC6A4 (solute carrier family 6 member 4): biochemical pActivity 6.13; cellular pActivity 6.78
- DRD3 (dopamine receptor D3): biochemical pActivity 6.12; cellular pActivity 5.96
- GLRB (glycine receptor beta): biochemical pActivity 6.2
- KCNH2 (potassium voltage-gated channel subfamily H member 2): biochemical pActivity 6.3; cellular pActivity 5.71
- DRD4 (dopamine receptor D4): biochemical pActivity 5.97
- ADRA2A (adrenoceptor alpha 2A): biochemical pActivity 4.61
- HRH2 (histamine receptor H2): biochemical pActivity 8.48; cellular pActivity 5.96
- CHRM4 (cholinergic receptor muscarinic 4): cellular pActivity 6.9
- DRD2 (dopamine receptor D2): biochemical pActivity 5.8
- GLRA2 (glycine receptor alpha 2): biochemical pActivity 6.2
- ADRA2B (adrenoceptor alpha 2B): cellular pActivity 5.84
- MC4R (melanocortin 4 receptor): biochemical pActivity 4.54
- HRH1 (histamine receptor H1): antagonist; biochemical pActivity 9.01; cellular pActivity 8.87; drug target
- GLRA1 (glycine receptor alpha 1): biochemical pActivity 6.2
- MEN1 (menin 1): biochemical pActivity 4.35
- CHRM5 (cholinergic receptor muscarinic 5): cellular pActivity 6.61
- KMT2A (lysine methyltransferase 2A): biochemical pActivity 4.35
- CHRM1 (cholinergic receptor muscarinic 1): biochemical pActivity 5.66; cellular pActivity 6.62
- AMPC: biochemical pActivity 4.8
- ADRA1A (adrenoceptor alpha 1A): biochemical pActivity 5.41; cellular pActivity 5.26
- HRH4 (histamine receptor H4): biochemical pActivity 4.8
- HTR2C (5-hydroxytryptamine receptor 2C): biochemical pActivity 6.54; cellular pActivity 7.66
- GLRA3 (glycine receptor alpha 3): biochemical pActivity 6.2
- PTGS1 (prostaglandin-endoperoxide synthase 1): biochemical pActivity 4.72
- ADRB2 (adrenoceptor beta 2): biochemical pActivity 4.89
- TGR: biochemical pActivity 4.35
